Zinc fingers ZNF750 C2HC-type
Homo sapiens, HGNC gene groups

ZNF750 is a transcription factor that controls epithelial homeostasis by inhibiting progenitor genes while inducing differentiation genes (PMID: 25228645). Proteins containing this domain also include proline-rich protein 35. Its function is not clear. References: PMID:37655311.

Identifier: HGNC group 3346
Parent terms: subgroup of Zinc fingers C2HC-type

Members (2):
- ZNF750 (zinc finger protein 750)
- PRR35 (proline rich 35)
